microRNA set: bent DNA binding (GO:0003681)
Species: Mus musculus
Database: miEAA, GO Annotations indirect mature

microRNAs (6):
mmu-miR-216b-5p, mmu-miR-212-3p, mmu-miR-142a-3p, mmu-miR-292a-5p, mmu-miR-290a-5p, mmu-miR-216a-5p
